# Superior mesenteric artery syndrome

Organism: Homo sapiens
Source: Enrichr library Rare Diseases AutoRIF ARCHS4 Predictions
Set type: genes associated with a disease
Resource: https://amp.pharm.mssm.edu/geneshot/

Genes (200):
PTPN1, NFKB1, GRINA, C1QC, CTSZ, ACOD1, NINJ1, CDKN1A, CTSD, NPC2, VSIG4, RNF19B, INF2, TBC1D2B, CREG1, TOM1, TNIP1, ANPEP, SOCS3, ETS2, OPTN, PLXND1, ATP13A3, RASL11A, LAMB2,
IFNGR2, SIRPA, ZDHHC5, KCNQ1, MMP9, SQOR, NBL1, UNC93B1, EPAS1, SELENOP, SPHK1, WI2-1896O14.1, CD40, PSAP, IER3, IL6, ADORA2A, PLEKHO2, XXBAC-BPG116M5.17, SLAMF7, CD81, FLVCR2, PTX3, AMPD3, PIM3,
INSIG1, EHBP1L1, GNS, ENG, IL15RA, FNIP2, LGMN, C1S, FOSL2, NFE2L2, H6PD, CCL2, CLCF1, MYO9B, ABR, KMO, METRNL, TNS3, ABTB2, TRIP10, C1QA, CCL3L3, PDGFB, PFKFB3, CXCL3,
CHMP4B, CCR5, NECTIN2, CD274, HEXB, TNFRSF1B, ANO6, MAP2K3, TNFRSF1A, C2, NIPAL4, ZC3H12A, ACP2, KLF9, EMP1, SIGLEC1, TRAF1, TGOLN2, SPSB1, SRC, PLEKHM2, TNFAIP2, DRAM1, PXDC1, TPP1,
FCGRT, LILRB2, TPCN1, B4GALT5, MVP, IL1RN, TNF, CTSB, CD163, ARHGEF2, CD14, OGFR, LRP10, NUCB1, MMP14, TIMP2, CTSL, ATRN, EPB41L3, FOLR2, EMILIN2, LILRB4, NFKB2, DENND5A, ARHGEF11,
RAB7B, SLC2A6, LACTB, ABCD1, PPARD, GPR84, IL1B, RRBP1, TMEM51, CD68, ARHGAP31, FURIN, RNASE1, EHD1, LILRB5, ACSL1, IL13RA1, GAA, TJP2, TMEM127, ARHGEF10L, BCL3, MOB3C, COXFA4L3, CXCL8,
SOD2, TMEM63B, SERPINB2, TLN1, MMP19, FTL, RAB20, MGLL, TMBIM1, FNDC3B, CEBPB, CYP27A1, MAPKAPK2, STAB1, CEBPD, MAN2B1, PLAUR, FAM20C, GRN, USP12, SNX9, ANXA11, RIPK1, PLD3, DHX58,
GRAMD1A, CTSA, CASP5, TICAM1, CCRL2, MGAT1, CXCL16, GSN, IRAK2, IL27, TYMP, ICAM1, RELB, SDF4, LAMP1, SLC15A3, PTGS2, RGL1, PILRA, LRP1, LHFPL2, SBNO2, KCTD12, MSC, ITPKC
